Set: H2AK5ac_H1
Species: Homo sapiens
Database: Harmonizome dataset Roadmap Epigenomics Histone Modification Site Profiles
Set type: histone modification site profile
Association: gene-histone modification site profile associations by modification of histone near gene in cell or tissue
Measurement: histone DNA-binding by ChIP-seq

Genes (1916):
ATP5F1B, SSC4D, SYMPK, IL17RE, DCAF16, CMBL, DNAJC7, NSUN4, EPC1, TMEM97, CASP3, SCYL3, CLU, EML4, CROCC, BCL2L2-PABPN1, ATP13A2, H2BC21, LINC02716, C1RL, FMR1, CEL, RCCD1, VPS9D1, CGREF1,
HAR1A, DPYSL3, CCDC42, CLEC6A, THAP1, CDC73, AMN, ZNF236, SET, YIPF3, TP53, LOC100128682, SLC67A2, GRAMD4, SUGP1, TEX22, ZBTB43, KXD1, PARVA, LOC100287944, EIF3I, POP7, YAP1, FRMD4A, RANBP6,
DDX23, SNORD43, SNORD68, SLIRP, FLJ42351, NFAM1, LIN9, TRA2A, PIGV, HAUS4, ZNFX1, SPART-AS1, TMEM79, ODF4, DLL3, EXOC7, PPP2R3C, RAB5IF, MGC15885, TGM2, DUSP4, UPK2, TMEM64, PRR29, TRIM32,
CDNF, HYAL3, SAP30BP, KRT83, ARF4, PPP4R2, EEF1B2, JPT2, SLA2, DNAJC19, NAIF1, PMEPA1, SELENOF, RPL36A-HNRNPH2, L2HGDH, MYLIP, SRM, PARVG, TRAK1, SRP14, GPR39, UMODL1, MAEL, BCL2L12, MIR3975,
KRCC1, IARS1, NPAT, HNRNPD, SELENOS, TNFRSF1A, PRPF40A, RPL27, ZC3H7B, ZSCAN31, ATPSCKMT, THOC5, RPS7, PLVAP, IMMP2L, MIR4291, DBN1, PRRX1, RASL11B, CCT6A, GPBAR1, KHDRBS1, SP4, BTF3L4, LYPLA2,
RPL14, RIPK1, FAAP100, CBX3, LRPPRC, MLF1, PRKDC, TYW3, PLEKHO1, FTH1, PTPN1, ZNF750, ANKDD1A, DAGLB, SLC25A45, MAPK1IP1L, DPH5, SYT13, ZNF93, CELSR2, DHX8, IPO11, TMEM14B, CYP11A1, TIGIT,
USP21, RPL30, LOC100129917, ANAPC10, RBBP4, ZDHHC17, MAP4K1, LDHB, SCLY, CCT2, DMAC2L, RPIA, PIP5K1A, RAI14, IGF2BP1, ANAPC7, ZNF655, LRRC57, SLC22A20P, CCDC87, MIR4762, LOC100335030, GATC, RENBP, GTPBP2,
RPL24, CARD11, CRYAA, CENPO, FBXL22, IL12A, FGGY, OXA1L, MST1, MIR1908, SLC6A9, MIR4761, RPL23, EDEM2, DCAF8, EFHC1, TMEM132A, ADORA2A, RAN, HOXA1, MT1DP, SNRPB2, SNORD55, PBRM1, VENTX,
MGST2, GPR176, CTSF, SRSF10, ZNF446, GPBP1, IST1, MIR659, LUC7L3, COPG1, SLC25A6, LOC100506314, XRCC4, KLK6, SLFN12, MAD2L1BP, CSPG5, ABCA1, CLCN2, MANBA, SGSM2, MIR4708, SLFN12L, ATAD2, PRSS50,
PUS7L, GCC2, AVPI1, PLK1, FBXO22, ALG1, TRIAP1, ECH1, ZBTB20-AS1, PABIR1, NRXN2, TRPM3, TMEM63C, ESR2, NMT1, LCTL, PPIA, YWHAE, ZNF584, NPM1, TMEM69, BOP1, GAS5, METTL13, EIF3E,
SYTL2, HSF2BP, CA14, SRP19, SNED1, SKA3, SMIM14, AGAP2, LOC148709, ESAM, SPATC1L, TMEM129, TGIF2, MGC16025, KDM8, ARL6IP6, NMRK2, ZNF649, POLI, MCTS2, IDH3B, HNRNPK, ADAMTS4, RAB30, YAE1,
G0S2, MBNL1, WDR48, NR2F2, NCK1, BSDC1, RBP5, ADD3, APOBEC3F, GMPR2, EEF1AKMT1, MIR4429, DYNC1LI2, KMT2E, RRM1, ATF1, LRRCC1, POLD4, NDUFS2, TMEM132B, DOK5, PMPCA, CKLF-CMTM1, LIAT1, TMEM101,
ITPA, SYNGR4, MC5R, CNOT1, SLC34A2, GRPEL2, GABPB1, HSPA14, LOC100130417, ARHGAP19-SLIT1, GPATCH8, BRK1, ANGEL2, MRPL57, USF1, DMTF1, AUP1, POLR1C, KLHDC3, PAFAH1B2, LMTK3, PPBP, ZPR1, ZNF260, DNLZ,
ZBTB40, FGF8, ENHO, OARD1, GTF2F1, WDR1, TXLNA, PPP1R8, AOPEP, PRMT5, PTPN14, SFTPC, TBCA, SNRPB, ICAM5, RPL7, CD2BP2, SAE1, TIA1, SNORD65, CHRM4, HDDC2, PLEKHG5, RAP2A, CCDC134,
CLEC9A, BNIP3L, ATF4, MIR3661, LINC00111, PALD1, MIR24-2, TUFM, CCSAP, B3GAT3, ZNF648, TAC4, MMACHC, SMARCAD1, NOLC1, SNORA10, ACTR3C, MIR4472-2, MRPS16, ESRP1, SRSF2, TES, TNPO2, JPT1, NPSR1,
LHX8, SOST, LOC440117, MACF1, DDX24, PODNL1, PTP4A1, ADGRB2, ZNF20, SCGB1C1, DCTN6, PRDX6, CCDC12, MPDU1, CRADD, NECTIN2, FER, CISD2, SFPQ, ZNF559-ZNF177, RELL2, SNORD24, CHI3L1, EIF3D, CEP41,
NKTR, INPP5F, MIR3189, SERINC1, ARSA, MIR185, ZNF513, SLC66A1, GIPC1, NT5M, C14orf119, SORD, CD109, GID4, INCA1, AARS1, SLC36A4, ANXA7, RTKN, SV2B, GINS2, TSSC4, DNAJB9, ZFR2, MST1R,
SERPINH1, ZMYND11, ASAP1, LACRT, SNORD60, CENPM, SCFD1, CRY1, CD55, TTYH1, DDX47, CATSPERD, TMEM41B, EMC3, RAD51, MADCAM1, RCAN3, CD81, DNTTIP2, F11R, LRRC42, RPL17-C18orf32, ZNF830, PTPN3, TIMM50,
QTGAL, CHST13, LOC646626, DRG1, RPS26, USP49, C16orf82, GEMIN8P4, HSPA8, YPEL4, SSNA1, FLJ42393, TRIM66, RBM25, PERM1, ZNF527, BEST2, FGF11, NAPA, CALHM4, LOC286059, PPM1G, DKFZP434J0226, GPM6B, ANGPT4,
SPATA31G1, GNGT2, DHX15, MCM4, LOC100506178, POU4F3, DCTN4, NAA25, PNRC2, ENTPD3-AS1, HNMT, C11orf71, ZNF213, ASH2L, PMM2, UCHL1, SCMH1, LOC100131691, UNC119B, ZNF106, ADGRD2, CSDC2, ACSL3, ACAD10, MUS81,
MRPL49, NR1I3, IL4I1, PUS7, MIR4729, RPL4, PPY2P, TMEM39A, MYO19, UST, RNF6, TAGLN, AQP3, IVNS1ABP, BARHL2, MIR641, ADIG, ARFIP2, C9orf72, EXOSC4, MMP2, KCNJ4, ZNF431, WWC2, AFF1,
ANP32E, TXNIP, TMEM134, TTLL1, TMEM63B, DNMT1, RPL34, HOMER3, DGKH, DUS2, RPS3A, CER1, CFAP90, DUSP19, ITIH4, TIMM22, TMEM248, OR51E1, MIR3178, ZNF114, PDZD7, APOBEC3C, ZNF793, STK11IP, NDUFA8,
SNORA71D, KRR1, KBTBD4, DRC8, EIF4B, DPM1, CWC25, VPS45, POLR1E, STRBP, TEX2, SERPINA12, CYB561A3, CR1, TBC1D17, STC2, ZWILCH, PIM1, LINC00265, CNPY2, SETMAR, HARBI1, VRTN, HSPA2, DNAJB12,
CDK14, PALS2, FMC1, EWSR1, PPP1R13L, PANK3, SEC11A, TTL, SNAPC5, POP4, RARS2, CLK1, CHMP3, TM9SF4, IGDCC3, UQCRC1, KLHDC8A, SNRPD1, SIX4, SCNM1, MMAB, CEP85L, RSL24D1, NDUFV1, YARS2,
TOMM70, HGC6.3, MIR4460, STIL, CSF2RA, XRCC1, NR2E3, CARS2, MIR153-1, FBXL7, HOPX, PRCC, MTHFSD, EIF4EBP3, LRRC46, DDX56, TMA7, SNORD42B, DGAT2, THAP2, CDK12, NLRP12, LOC100130238, TMEM40, MCL1,
ANAPC15, LCNL1, EVX1, PKN3, CDC42EP4, WFDC1, SPAG5-AS1, DESI2, PAICS, ASMT, FGF6, SNORA57, ATXN2L, GALNT8, TIMM17B, ADM5, CAPN15, GCNT2, EXOSC1, DERL2, UQCRQ, HOTAIRM1, DXO, H3C6, RIF1,
MIR345, LONP1, HDGFL3, PIK3IP1, ATRX, GTF3A, SCAND3, NFYA, PRSS33, BANF2, AEN, WDR83, PTAFR, PQBP1, UBE2G2, SNCG, FARSA, SHISAL2A, SYNPO2, SPAG5, FGF23, CEP131, SRA1, SRPK1, GOT1,
SLC29A1, CA11, MYH2, KRTAP12-3, TTC1, GMFB, FBXL14, BRCA1, TPT1, USP43, SLC4A2, LINC00574, RAP1GAP2, SCARF1, HROB, JMJD7, MIR611, RPL12, BRD8, ARID4B, TOP2B, STAM, SPTB, ANXA2, MMP11,
ZNF8, DDIT3, HMGN2, LTC4S, ULK3, SMO, C6orf52, LNP1, C7orf25, NDUFS3, TBCK, ARFIP1, GTF3C2, KLK13, RAB4B-EGLN2, CLDN4, PRRT2, DMPK, DCUN1D1, THAP9, CKLF, SUCO, TMX2-CTNND1, SNORD12C, TNKS,
TIGD1, SERTAD3, CDCA3, OOEP, PPARD, ZZZ3, DDOST, STXBP6, TBR1, HMGB2, MIR3663, LIPG, JPH1, NUP155, TEX19, CCDC163, LRRN4CL, DRC12, TTC23L, CDKAL1, EFCAB12, SULT1C2, PPIG, CD72, SIPA1L3,
SLFN5, SLC25A18, YME1L1, KLHL3, SCAF4, RPS13, KCNF1, TIMP4, SERINC5, G3BP2, DAZAP2, MAU2, BST2, TGFB3, MAFB, CA12, MB21D2, FEN1, MAP4, TMEM143, ZNF663P, GART, PSMC6, PPM1D, GPC4,
SLC25A17, ZMAT2, FABP5, FLJ12825, LDHA, PFN2, FBL, YPEL3, ZNF697, WFDC2, FLJ30679, CSRP1, SLFN13, POFUT3, GOSR2, MTAP, CD320, HMGA1, TFAP2A, TTC21A, CLHC1, RPL13, PKIA, OSGEP, PSMB8,
LOC100271832, AMT, LOC100289511, SNRPD3, DUSP26, PLAU, ORC1, NGRN, TMEM11, NAA15, LOC339807, DHCR24, ITLN2, LAMB2, AHSA2P, DDX49, HDLBP, KCTD1, CX3CL1, PCM1, SAMD14, RAB1A, UTS2R, PROC, KHNYN,
PPP2CA, ABRACL, ABCG4, EVC2, WIPF2, LOC155060, JTB, ZFYVE21, DDX50, LOC100506023, MTMR9, LINC00339, RAB3IL1, ZFP36, ENTR1, MARCHF3, IRAK4, RPL32, NHSL1, TXN, MTCH1, NAA38, TMEM167A, NR2F6, GNL3,
TOE1, ZSWIM4, RNU11, IFITM2, ZNF195, SNORD101, NCAPD2, CACYBP, GGPS1, TXNL1, EIF4G2, SUPT16H, PPP1R14B, TAF7, HNF1A-AS1, C12orf57, WFDC9, ANAPC16, ERCC6L2, CEP250, ORMDL2, KIF1C, UBE2C, SLC22A17, WDR33,
UBE2M, SNRPG, PHPT1, TRIM5, CS, LOC284632, AHDC1, GRWD1, PCNA-AS1, TEKTIP1, F2RL1, LTN1, ACP2, B3GNT4, ZBTB25, DAPK2, COA4, SMIM15, FES, NUDT13, NTRK1, CLDND2, AMOTL2, GLRX3, APOM,
FAM43A, ELP2, ACAD9, COL2A1, PRPF38A, HEYL, RIMOC1, METTL25, PCNP, SRCAP, H2BC15, CAMKMT, EPB41L4A-AS1, CRYAB, DGKE, CREB1, KLHL17, SPIB, MRPL10, MIR4257, CD300LB, SART3, RAB10, MT3, TSPYL3,
CHTOP, LOC100506368, GALR3, LOC100289361, ERCC1, CNNM4, MIR3185, ARHGAP5-AS1, MRPS12, RPL13AP5, STAT1, SNORD48, HPS6, SLC5A10, PRR13, ZNF487, RALBP1, DBIL5P, GAL3ST3, ANXA5, GPHA2, CKS2, PSMA4, ESPN, RPL36A,
TRPV2, GGT1, ATRIP, LRRC47, ZNF566, STOM, MPV17L2, SNRNP200, SLC6A19, ZIK1, LRRC8D, WDR74, TCEANC2, PREX1, NTN1, ENO1, RRN3, DSE, HR, NRAS, CDK5, TPM2, CSE1L, CYBRD1, CBLIF,
RPRD2, DNAJA3, DIS3L, HNRNPH3, TAF6, TPM1, TOMM7, TAF6L, ST13, STON1, CALML6, LOC100192426, ZNF215, OCA2, CDHR1, ELL2, RNASE8, PRKD2, TOR4A, SLC75A1, TIMM13, SRP54, ORC6, SF3B1, WTIP,
YOD1, TMEM186, RAB6A, TFIP11, SLC1A5, MPL, CSDE1, RSL1D1, LRRC23, VTN, TSR1, IFT22, PNN, CLN5, HEBP1, CD58, UQCC5, DNPH1, GIT1, ZNF474, PFAS, PROP1, RPL26, MYL7, CHST6,
SARS2, ATG10, TUT1, TRMT11, MRPL55, NUP62, GAPDH, GUCA1A, CALB2, USP32, UBE2Q1, MIR4763, UQCRC2, PLK3, RPL3, PEX7, TSEN15, ZNF589, TMEM234, PLEKHA4, SNORD32A, RIPOR3, CD79A, SIGIRR, STK16,
ABCE1, PUS3, TMEM102, JMJD7-PLA2G4B, RPL18, CNN1, RPS27, GABPA, MPST, PAIP2, CTH, C11orf58, GGCT, BRAP, NDUFAB1, TARS1, MYBBP1A, MIR4526, SNORA52, CCDC169-SOHLH2, RPS25, KIF12, KIFBP, NOP56, HEXB,
PCCB, DDX5, HAPLN4, NLRX1, PCDHAC1, LMBR1L, HAUS2, SPEN-AS1, PYGL, MON1A, COX20, LOC100505658, MIR4442, COA7, ZNF880, POLR1G, KCNIP2, NETO1, HNRNPU, VWDE, XRCC3, NUDCD2, DNAJC30, TTLL12, PTPN7,
TRIM56, EEF1A1, BKGD, PYCR3, RPF2, HACD4, ALAS1, ZNF146, PRKRIP1, HEXIM1, SDE2, USE1, GFOD3P, TRIP11, VHL, FGD3, SEPTIN10, SPATA32, TMEM245, CHMP4A, MIR3154, TSLIG1, PSMA3-AS1, CCT7, ZFAND3,
PPP2R1A, MEPCE, ZNF512, MIR423, FBXO24, BSND, CLPTM1, TAF13, NOP16, RBM14-RBM4, MYD88, DIAPH3, ZNF616, MIR769, PTGES3, ALKBH2, SARNP, SELENOI, RPL17, CBLN3, NDUFS5, NAA80, NAT10, VPS37C, SCARNA13,
ZNF669, FLVCR2, ALG13, KLHDC7A, DARS1, RABGAP1, FASTKD4, TBCE, ACAP1, UBE2K, KHDC4, SEL1L3, FLJ33534, SRSF3, NLN, WDR82, PLEKHF1, FUBP1, FREM1, TRIM52, ADAMTSL2, ATP6V1E1, PLEKHA5, NUP214, MIR330,
OPN4, H2BC3, ALPK3, MIR3935, THBS2, WSB1, PTGER1, XPO4, SMYD5, DCP2, ACE, CNOT3, H2AC20, TARDBP, EEF1G, LOC728752, SOCS2, RBM48, FUS, PPP1R12B, CA6, CORO1A, U2SURP, UTS2B, FHIP1A,
LOC145845, CD209, INTS14, TRAPPC8, ZER1, PPP4R3B, MRPL37, ASCC3, MASTL, RPL13A, BCLAF1, CYBC1, TAPBPL, CDIN1, FANCG, CAPZA1, GPD1, GANC, MIR4676, CNOT2, FLJ13224, PRLH, JMJD8, SCAF1, PLPPR2,
MIR373, EIF4H, IFI27L1, CECR2, MDFI, OCIAD1, NBR2, LY6E, GPATCH4, ATG13, CNPY4, PACC1, CDS1, DRG2, PAAF1, TAFA3, H1-2, EXOSC2, BLOC1S2, MAP3K9, THAP5, BUD23, NIPAL4, SH3BP5L, APOE,
LYSMD1, TSEN2, SCAF8, GUCD1, SNORD15A, MAPKAPK5-AS1, HIPK4, ZFC3H1, SLC35A4, TCF23, SH3TC2, FAM234A, SFXN3, F13A1, SOX14, ABI3, GPR148, A2ML1, STAT6, THNSL2, PTOV1, MIR4720, TPM4, C5orf34, MTIF2,
MORF4L1, NFKB2, EFCAB13, ELP5, WDR4, YTHDC1, CCDC174, XPO5, SACK1E, RAB5A, NOP58, TMEM208, TH, F12, CDK5RAP3, FAM124A, PPP1R3D, KAT7, MIR936, CXCR2, ARL5B, MIRLET7B, MIR1282, TRA2B, GSS,
TMEM258, PHYHIP, PRIM1, LRRN4, SPMIP5, SLC25A44, RRP1B, LPAR3, ADGRL2, NME6, GNG8, UFC1, MAT2A, MIR379, MIR23AHG, CASC3, TMEM268, ZNF335, TMBIM1, LOC644838, SPTSSA, MDM4, LRSAM1, ZNF561, ALKBH1,
TCAP, TRIB2, HES6, CCDC90B, USP53, CDCA4, SOWAHC, CCL2, RBM12, CRACD, UBAP2, MIR4306, ARHGEF38, BPIFB2, DGKA, HCST, CARMIL1, VPS35L, AP3D1, TFRC, LINC00239, METAP1D, ACY1, IMP3, CFAP43,
CCND3, FBXL5, RBPJ, UNQ6494, SRRT, STAC, MIR4727, GOLPH3, PDE12, LYPD5, MCCC2, LOC653486, MRPL14, ATP5MC2, UGP2, ATP5F1D, MOCS3, MAP7D2, ERICH6, RPS6, TXNDC12, DBNDD1, LIAS, CCT4, NUP35,
MRPS34, OLIG3, BBS1, CAVIN1, MIR4522, TATDN3, ZNF281, ZNF827, DKC1, H4C13, CSKMT, LSM10, VAT1L, PIGW, TSPYL1, DBT, TRAP1, CPNE1, RPS23, NANP, METTL22, AURKA, SGTB, CRISPLD2, ISG20L2,
ACSF2, ISLR, LSM14A, RFX5, PALM3, ERBB3, CYB5R5, USP1, ACOT2, UBA52, AP1G1, GLTP, AGPAT4, SNORA16A, TRAPPC5, RPL35A, MRPL32, RBM8A, ARHGEF2, SLC35E1, PPAN, NEDD9, NCLN, ERGIC3, OR52K2,
TIMM10B, NUCKS1, RPL6, APTX, AKR1A1, WFDC8, ZNF385C, CD52, SLC16A12, SEC24D, TUB, POLA2, RHOV, HECTD1, MIR150, TMX2, IL10RA, MIR601, ATP5MK, DNAJC4, PPP1CB, WDR7, BRWD1-AS1, UBE2D3, CDH3,
FKBP5, XRCC5, PHF7, SCAND2P, PRECSIT, TRPC1, MIR365A, ANKRD33, GLI2, TAGLN3, SLC39A14, MTPAP, ATM, RPL19, WDR59, CLCC1, HIBCH, PCOLCE, TFF3, NUP210L, UBE2V2, RAB4B, PICALM, MRPL51, STX6,
TRPC4, ALG8, TMIGD2, HDAC3, MFAP4, SNRPE, CRYZ, IDI1, ZNF418, NR1H3, ZNF71, CNMD, SF1, TMED4, LYVE1, SACK1G, PYDC1, UCHL5, CSTF2T, NRF1, ZNF761, DDA1, ZNF484, ZNF428, IWS1,
PPIL4, TXN2, IGF2BP3, ARL6IP1, GGA3, GEMIN5, PPARGC1B, WDR38, C18orf63, RNASEH2A, LRCH4, LY6E-DT, SUPV3L1, DDX6, RMI1, ZFP69B, CIMIP5, BBS10, SARAF, TRANK1, SDHD, PEX1, RMP64, RNF168, NRDC,
CRY2, ACVR2B, FICD, SNX32, GATAD2B, C22orf39, C9orf85, MIR4638, NCBP2, EIF4E2, ZNF433, CCDC71, EFNA3, HBS1L, ASPHD2, ANAPC13, TCF21, DCAKD, ZNF331, LOC100505622, TMCO1, RPL5, HOXA2, CNOT4, THRA,
MIER2, TMEM59, TBC1D15, ZNF292, RUFY1, MIR3184, ATP2A2, RBM7, COXFA4L2, APOF, CHMP2A, MIR4251, MIR4711, ADPGK, ACKR5, PSMA2, GINS4, TIAL1, RBM22, GRIN1, ABI1, POLD1, DCAF12, ACCS, XTBD1,
CNBP, LUZP1, QPRT, XPNPEP3, BCKDHA, JPH2, SNX16, NRON, LOC643623, NOS3, C1orf74, PPAT, HNRNPL, TRAIP, PPAN-P2RY11, ASPRV1, CANX, PARP10, MED19, RPH3A, OIP5-AS1, RNFT2, LMO1, LINC00487, CCDC86,
ADNP, TOP3A, TMEM138, DHX30, ST7L, TMF1, CATSPERQ, CCDC43, NUFIP2, XRN2, SNORA21, ZC3H6, POU2F2, KNTC1, RBM14, SLC15A4, SYN3, NRN1L, USP12, ASPHD1, DENR, SLC25A39, CEP192, NUP160, CCDC169,
CIPC, SNORD37, SLC35C1, ESCO1, ATL2, MIR3175, NIT2, POLH, CHMP1B, ATP5IF1, PIF1, ZFAS1, ENKD1, DVL2, SMCR8, ADI1, BCL2L2, XBP1, ZNRF4, VPS35, WNK1, PPID, AJUBA, LTV1, PIANP,
TTI1, GRK1, NFU1, NPEPL1, OLMALINC, RPL9, HPDL, ZCCHC8, PDLIM7, SLFNL1, NFASC, RBM12B, HSPA4, CCT6B, TOR1AIP1, NDUFS1, NFKBIZ, SPATA24, OSBPL9, TRIM59, SNX13, ETF1, CYP4V2, ENPEP, IBA57,
HEMK1, PRPF38B, SYPL1, NDUFA6, MRM3, MTCL1, GORASP1, RIC8A, ZNF274, PSMB7, NFX1, EFCAB6, RAPGEF6, TTC39B, RAD23B, FAM193A, DDX21, TMEM50B, SLC35G2, VSIG2, ENTPD3, MORN5, PAQR9, MIR4715, DOC2GP,
LRRC56, TMEM74B, ZNF141, RHBDF1, PTRHD1, SREK1IP1, KLK3, ZNF536, SLC7A5P1, ELOB, PAK1IP1, CCDC51, POGLUT3, ATP1A3, ALDH3B1, MIR3155A, H4C2, MTMR2, WSB2, CAPN11, COX7C, ZCWPW1, PRELP, SND1-IT1, RECQL5,
ST7-AS2, PARP12, TPRN, GTF2A1, HTR7P1, TUG1, D2HGDH, LARP1, HILPDA, CLTA, LIN7C, SYNCRIP, PLK4, APBB3, TGFB1, ICAM1, EGLN3, ALDH3A2, FAU, ARHGEF40, SMPDL3A, MIR1292, ISCA1, UPF2, GBA1,
SREK1, PPDPF, COPE, POLR1H, STAR, UCP2, CD37, TIMM8B, H2AC15, SNRNP40, YIF1B, NSMCE1, LIN52, NRADDP, HIGD2A, CAP1, SLC27A3, CUL7, MYH7B, OSTM1, SNORD74, ZNF346, ZFYVE27, ZCCHC17, LINC02913,
PDCD11, CATSPERE, UQCC4, SMG5, GRID2, SLC7A7, XKR8, SPC24, CYP27C1, MTHFS, RBL1, CEBPE, OVCA2, PTPN11, GCSAML, SRRM2, SEC23B, ADAM10, SNAPC1, NUDT15, ZIC5, PRIMPOL, MAN2B1, VAMP5, FNTA,
RBM4, CZIB, AKT1S1, FIRRM, STT3A, ARHGAP19, LMTK1, CCDC177, EXOSC8, PHACTR4, KIF20A, SERBP1, BOD1L2, C6orf132, PHLPP1, PSPH, SLC33A1, IDH2, ZC3H3, AARSD1, DLX5, RPLP0, USP14, DNAJB14, RUNDC1,
ERCC6, DYNLT2B, C1R, H2AC14, TAF1D, RPL23A, PGRMC2, HNRNPC, SCARA5, PSD2, SYNE4, FBXO27, KCNK17, NADK2, SMPD4, SKP1, GARIN5B, FAH, TMEM123, SH2B3, SRRM1, YARS1, HAPSTR1, MEA1, SNAI3,
EIF3L, HSF1, STARD10, HIRA, EGOT, DPY19L3, ARHGEF19, ZDHHC16, QARS, SMARCC1, ADSL, CHAF1A, SLC9A8, AKR7A2, HIVEP2, CNN3, FXYD6, PRSS22, STK40, CSF3, FKBP11, LOC401463, TMEM18, FBXO30, ZNF850,
TUBB6, GPC1, RASL10B, NCAPG, COMMD7, ECHDC1, TBL1X, BCL2L13, ZNF460, SLC19A2, ZBTB42, C15orf40, BDNF-AS, IL17RC, TUBGCP3, SOX10, GRSF1, MAP1LC3B2, LINC01465, GEMIN7, TCERG1, APEX1, NOCT, BSG, CSTF1,
ZCCHC4, PSMC5, ERCC6L2-AS1, KLF6, ST6GAL1, SUPT5H, ZNF875, HSPA9, TMEM39B, SLC39A13, RPRD1B, ASRGL1, SCYL1, RPS8, TMEM139, SLC26A6
